# melatonin binding

Organism: Aspergillus nidulans FGSC A4
Source: Gene Ontology annotations
Aspect: molecular function
Evidence codes: IEA electronic annotation

Binding to melatonin.

Genes annotated directly (1):
- ANIA_02875 (fructose-bisphosphate aldolase FBA1): enables, IEA

Identifier: GO:1904408
Parent terms: is a binding
